# ESCRT I complex

Organism: Homo sapiens
Source: miEAA, miRPathDB GO Cellular component mature

microRNAs (3):
- hsa-miR-130b-3p
- hsa-miR-148a-3p
- hsa-miR-152-3p
